cellular sodium ion homeostasis
Danio rerio, FishEnrichr library Phenotype GeneRIF Predicted zscore

Set type: genes predicted for the term from their co-expression with genes already linked to it

Genes (72):
fabp2 slc25a25a stab2 epcam myh9a aqp1a.1 net1 cyp26b1 cisha epas1b cxcl8b.1 gja1b slc34a2a slc4a2a pax8 gata3 diras1b mvp myo5b ptgs2a klf6a myo1cb pax9 gas6 cd36
slc12a10.2 mt2 atp1a1a.2 acvrl1 atp1b1a slc9a3.2 gcm2 prkar1aa cldne myo18aa satb2 spint1a erbb3a sod1 hoxb8a kitlga foxq1b s1pr1 cyp3a65 erbb3b foxq1a clcn2c ihha pitpnaa slc12a3
zp2.5 pax1b epha4a rhbg vdac2 optn wnt9b cnn2 foxi3a cxcl12a pvalb7 pgk1 ifi30a grhl1 thbs4b slc1a2b egfl7 anxa3a jupa rab11a tm4sf4 gadd45aa
